# ixabepilone

Organism: Homo sapiens
Source: DrugCentral

Targets (9):
- TUBB (tubulin beta class I): inhibitor; mechanism of action; tumour-associated antigen
- TUBB1 (tubulin beta 1 class VI): inhibitor; mechanism of action; tumour-associated antigen
- TUBB2A (tubulin beta 2A class IIa): inhibitor; mechanism of action; tumour-associated antigen
- TUBB2B (tubulin beta 2B class IIb): inhibitor; mechanism of action; tumour-associated antigen
- TUBB3 (tubulin beta 3 class III): inhibitor; mechanism of action; tumour-associated antigen
- TUBB4A (tubulin beta 4A class IVa): inhibitor; mechanism of action; tumour-associated antigen
- TUBB4B (tubulin beta 4B class IVb): inhibitor; mechanism of action; tumour-associated antigen
- TUBB6 (tubulin beta 6 class V): inhibitor; mechanism of action; tumour-associated antigen
- TUBB8 (tubulin beta 8 class VIII): inhibitor; mechanism of action; tumour-associated antigen
